microRNA set: LTK
Species: Homo sapiens
Database: miEAA, miRTarBase mature

microRNAs (1):
- hsa-miR-335-5p
